# lung non-squamous non-small cell carcinoma

Organism: Homo sapiens
Source: Rat Genome Database disease ontology annotations
Evidence codes: HEP high-throughput expression pattern; IEP expression pattern

A lung non-small cell carcinoma that is characterized by the lack of evidence of squamous differentiation.

Genes annotated directly (2):
- TNIK (TRAF2 and NCK interacting kinase): HEP PMID:25250715
- DAXX (death domain associated protein): exacerbates, IEP PMID:28004751

Identifier: DOID:0080521
Synonyms: non- squamous NSCLC
Parent terms: is a lung non-small cell carcinoma
